GO term: mucosal immune response
Species: Drosophila melanogaster
Database: Gene Ontology annotations
Description: An immune response taking place in mucosal tissues, including those of the intestinal tract, nasal and upper respiratory tract, and genital tract.
Identifier: GO:0002385
Parent terms: is a organ or tissue specific immune response
Aspect: biological process
Evidence codes: IGI genetic interaction; IMP mutant phenotype

Genes annotated directly (12):
- Atf-2 (Activating transcription factor-2): involved in, IMP PMID:19668222
- Cad99C (Cadherin 99C): involved in, IGI with norpA PMID:25639794; IMP PMID:25639794
- ci (cubitus interruptus): involved in, IMP PMID:25639794
- Duox (Dual oxidase): involved in, IMP PMID:19289084; IMP PMID:19668222; IMP PMID:25639794
- Galphaq (G protein alpha subunit q): involved in, IMP PMID:19289084
- hh (hedgehog): involved in, IMP PMID:25639794
- lic (licorne): involved in, IMP PMID:19668222
- Mekk1 (Mekk1): involved in, IMP PMID:19668222
- Mkp3 (Mitogen-activated protein kinase phosphatase 3): involved in, IMP PMID:19668222
- norpA (no receptor potential A): involved in, IMP PMID:19289084
- p38a (p38a MAP kinase): involved in, IMP PMID:19668222
- smo (smoothened): involved in, IMP PMID:25639794
